# PMC7082274 F1

Organism: Homo sapiens
Source: Enrichr library PFOCR Pathways 2023
Set type: genes read from a pathway figure of a published paper
Resource: https://pfocr.wikipathways.org/

Genes (9):
- CYP11A1 (cytochrome P450 family 11 subfamily A member 1)
- CYP11B1 (cytochrome P450 family 11 subfamily B member 1)
- CYP11B2 (cytochrome P450 family 11 subfamily B member 2)
- CYP17A1 (cytochrome P450 family 17 subfamily A member 1)
- CYP21A1
- CYP21A2 (cytochrome P450 family 21 subfamily A member 2)
- HSD3B1 (hydroxy-delta-5-steroid dehydrogenase, 3 beta- and steroid delta-isomerase 1)
- HSD3B2 (hydroxy-delta-5-steroid dehydrogenase, 3 beta- and steroid delta-isomerase 2)
- STAR (steroidogenic acute regulatory protein)

Study: PMC7082274
